Organism: Homo sapiens
Source: miEAA, miRWalk GO mature

microRNAs (119):
hsa-miR-145-5p, hsa-miR-199a-3p, hsa-miR-630, hsa-miR-562, hsa-miR-146a-5p, hsa-miR-708-5p, hsa-miR-483-3p, hsa-miR-17-5p, hsa-miR-378a-3p, hsa-miR-29c-3p, hsa-miR-21-5p, hsa-miR-215-5p, hsa-miR-19a-3p, hsa-miR-296-5p, hsa-miR-24-2-5p, hsa-miR-1226-3p, hsa-miR-34b-3p, hsa-miR-542-3p, hsa-miR-130a-3p, hsa-miR-124-3p, hsa-miR-128-3p, hsa-miR-328-3p, hsa-miR-98-5p, hsa-miR-451a, hsa-miR-365a-3p,
hsa-miR-26a-5p, hsa-miR-214-3p, hsa-miR-15a-5p, hsa-miR-125b-5p, hsa-miR-143-3p, hsa-miR-155-5p, hsa-miR-484, hsa-miR-331-3p, hsa-miR-181c-5p, hsa-miR-195-5p, hsa-let-7a-5p, hsa-miR-221-3p, hsa-miR-148a-3p, hsa-miR-34c-5p, hsa-miR-29b-3p, hsa-miR-34b-5p, hsa-miR-222-3p, hsa-miR-200a-3p, hsa-miR-181b-5p, hsa-miR-136-5p, hsa-miR-769-3p, hsa-miR-192-5p, hsa-miR-224-5p, hsa-miR-29a-3p, hsa-miR-16-5p,
hsa-let-7c, hsa-miR-212-3p, hsa-mir-328, hsa-miR-301a-3p, hsa-miR-93-5p, hsa-miR-122-5p, hsa-miR-429, hsa-miR-130b-3p, hsa-miR-454-3p, hsa-miR-185-5p, hsa-miR-30a-5p, hsa-miR-423-5p, hsa-miR-30c-5p, hsa-miR-1301-3p, hsa-miR-196b-5p, hsa-miR-320a-3p, hsa-miR-26b-5p, hsa-miR-199a-5p, hsa-mir-520c, hsa-miR-9-5p, hsa-miR-18a-5p, hsa-miR-335-5p, hsa-miR-15b-5p, hsa-miR-532-3p, hsa-miR-449c-5p,
hsa-let-7e, hsa-miR-520c-3p, hsa-miR-92a-3p, hsa-miR-96-5p, hsa-miR-200c-3p, hsa-miR-181a-5p, hsa-let-7b-5p, hsa-miR-19b-3p, hsa-miR-324-3p, hsa-miR-30d-5p, hsa-let-7c-5p, hsa-miR-216a-5p, hsa-miR-375-3p, hsa-miR-181d-5p, hsa-miR-153-3p, hsa-miR-135a-5p, hsa-miR-200b-3p, hsa-miR-24-3p, hsa-miR-320b, hsa-miR-425-5p, hsa-miR-373-3p, hsa-miR-103a-3p, hsa-miR-1-3p, hsa-miR-449a, hsa-miR-608,
hsa-miR-503-5p, hsa-miR-32-5p, hsa-miR-204-5p, hsa-miR-106b-5p, hsa-let-7f-5p, hsa-miR-186-5p, hsa-miR-182-5p, hsa-miR-20a-5p, hsa-miR-193b-3p, hsa-let-7g-5p, hsa-miR-34a-5p, hsa-let-7e-5p, hsa-miR-140-5p, hsa-miR-744-5p, hsa-miR-101-3p, hsa-miR-148b-3p, hsa-miR-7-5p, hsa-miR-625-5p, hsa-miR-330-3p

microRNA set: GO0001658 branching involved in ureteric bud morphogenesis
